# HP_ABNORMAL_SPATIAL_ORIENTATION_OF_THE_CARDIAC_SEGMENTS

Organism: Homo sapiens
Source: MSigDB 2026.2.Hs, Human Phenotype Ontology

Abnormal spatial orientation of the cardiac segments. Abnormality of the spatial relationship of the cardiac segments to other components of the heart. []

Members (139):
DYNC2LI1 GDF1 DRC1 ANKS6 ZMYND10 ARL2BP DNAAF4 TCTN1 CCNO GAS2L2 DNAAF11 DNAJB13 ODAD2 CSPP1 TMEM231 SLC38A3 DNAI2 CFC1 CC2D2A DAW1 MSX1 PDE6D CEP290 ARMC9 CEP104
SLC19A2 HYLS1 DNAAF2 CEP120 LZTFL1 CIROZ IFT74 TAF11 MEGF8 ZIC3 TMEM237 NME8 FOXJ1 ZNF423 CBY1 EVC2 SUFU RPGR CFAP300 ARL13B TTC8 CFAP52 LRRC56 CFAP221 TMEM107
RPGRIP1L STK36 PRKACB DNAI1 RSPH3 EVC DNAH1 TXNDC15 TMEM67 CPLANE1 DNAH5 CFAP53 RSPH1 PIEZO2 TTC12 CIROP INVS TMEM216 INPP5E RSPH9 GLI1 RPGRIP1 CLXN DNAAF1 B9D2
MCIDAS HES7 NPHP3 KIAA0586 DNAH11 MNS1 PKD2 DNAH9 MMP21 DNAAF6 CCDC39 IRF6 RSPH4A UBR1 DAND5 PRRX1 TP63 OTX2 NME5 B9D1 CFAP298 OFD1 TOGARAM1 BRWD1 ODAD3
PKD1L1 ARL3 HYDIN DRC4 NEK10 TCTN2 WT1 CCDC40 DRC2 DNAAF3 MKS1 GON4L TCTN3 KATNIP ODAD4 RTTN NODAL TMEM218 CFAP45 DNAAF19 PIBF1 NECTIN1 CEP41 DNAL1 ODAD1
PQBP1 DNAL4 AHI1 IFT56 DNAH7 KIAA0753 DNAAF5 PRKACA CFAP74 SPEF2 WFDC2 NEK8 TBC1D32 SPAG1

Exact source: HP:0011534
